Organism: Homo sapiens
Source: Probes & Drugs

Targets (17):
- ALK (ALK receptor tyrosine kinase): inhibitor; biochemical pActivity 8.72; cellular pActivity 7.7
- CHEK2 (checkpoint kinase 2): inhibitor; biochemical pActivity 7.54
- FER (FER tyrosine kinase): inhibitor; biochemical pActivity 7.07
- FES (FES proto-oncogene, tyrosine kinase): inhibitor; biochemical pActivity 7.0
- FLT3 (fms related receptor tyrosine kinase 3): biochemical pActivity 7.06
- FLT4 (fms related receptor tyrosine kinase 4): biochemical pActivity 7.32
- INSR (insulin receptor): biochemical pActivity 6.18
- MAP4K2 (mitogen-activated protein kinase kinase kinase kinase 2): biochemical pActivity 7.22
- MAPK8 (mitogen-activated protein kinase 8): biochemical pActivity 6.95
- NUAK1 (NUAK family kinase 1): inhibitor; biochemical pActivity 7.59
- PTK2 (protein tyrosine kinase 2): biochemical pActivity 7.24; cellular pActivity 6.03
- PTK6 (protein tyrosine kinase 6): biochemical pActivity 7.14
- RPS6KA1 (ribosomal protein S6 kinase A1): biochemical pActivity 7.21
- RPS6KA2 (ribosomal protein S6 kinase A2): inhibitor; biochemical pActivity 8.15
- RPS6KA3 (ribosomal protein S6 kinase A3): inhibitor; biochemical pActivity 7.89
- RPS6KA6 (ribosomal protein S6 kinase A6): inhibitor; biochemical pActivity 7.72
- TNK2 (tyrosine kinase non receptor 2): biochemical pActivity 7.39

Compound: CEP-28122
